# regulation of dense core granule transport (GO:1904809)

Organism: Mus musculus
Source: miEAA, GO Annotations indirect mature

microRNAs (4):
mmu-miR-3572-3p, mmu-miR-1955-3p, mmu-miR-203-3p, mmu-miR-143-3p
